Toxaphene
Homo sapiens, Harmonizome dataset CTD Gene-Chemical Interactions

A highly complex mixture of several hundred polychlorinated compounds obtained by chlorination of camphene to an overall chlorine content of 67-69% by weight and having an overall empirical formula of C10H10Cl8 (including optical isomers, it could theoretically contain over 32,000 congeners). Toxaphene was used from the mid-1940s as an agricultural insecticide (mostly in the USA, particularly on corn and soybeans). Usage increased with the phasing out of DDT in the 1970s and it became the most heavily manufactured pesticide in the US, but it is now banned as a result of concerns over its toxicity and carcinogenicity. It is estimated that total production since its first use was around half a million tons. In the environment, most of the components of toxaphene get metabolised, but from 10 to >100 resist biodegradation, depending on the medium and the specialisation of the enzyme system. Breathing, drinking or eating high levels of toxaphene can damage the lungs, kidneys, and nervous system. (Chemical Entities of Biological Interest Ontology, CHEBI_77850)

Link: http://ctdbase.org/detail.go?type=chem&acc=D014112
Set type: chemical
Association: gene-chemical associations by manual literature curation
Measurement: association by literature curation

Genes (21):
RB1, LDHD, CAT, LDHA, PGR, PXN, NR1I2, VIM, CYP19A1, AR, TSHB, ESRRA, ESR1, ESR2, LDHC, GJA1, LDHB, GSN, TFF1, CDKN1A, NCOA2
